Organism: Arabidopsis thaliana
Source: Gene Ontology annotations
Aspect: molecular function
Evidence codes: IBA biological aspect of ancestor; IDA direct assay; IEA electronic annotation

Genes annotated directly (2):
- AT5G02080 (phosphopantothenate-cysteine ligase-like protein): enables, IEA; IBA
- COAB (4-phospho-panto-thenoylcysteine synthetase): enables, IDA PMID:12860978; IBA; IEA

GO term: phosphopantothenate--cysteine ligase activity
Catalysis of the reaction: CTP + (R)-4'-phosphopantothenate + L-cysteine = CMP + diphosphate + (R)-4'-phosphopantothenoyl-L-cysteine. Cysteine can be replaced by some of its derivatives.
Identifier: GO:0004632
Synonyms: phosphopantothenate-cysteine ligase activity; phosphopantothenoylcysteine synthetase activity
Parent terms: is a acid-amino acid ligase activity
